Gene set: cholesterol level
Organism: Homo sapiens
Source: Enrichr library OMIM Expanded
Set type: genes associated with a disease
Resource: http://www.omim.org/downloads

Genes (92):
- ADCY1 (adenylate cyclase 1)
- ADCY2 (adenylate cyclase 2)
- ADCY5 (adenylate cyclase 5)
- ADORA2A (adenosine A2a receptor)
- ADRB2 (adrenoceptor beta 2)
- AHR (aryl hydrocarbon receptor)
- AIP (AHR interacting HSP90 co-chaperone)
- AKAP13 (A-kinase anchoring protein 13)
- APC (APC regulator of Wnt signaling pathway)
- ARHGEF4 (Rho guanine nucleotide exchange factor 4)
- ARNT (aryl hydrocarbon receptor nuclear translocator)
- AXIN2 (axin 2)
- BUB1 (BUB1 mitotic checkpoint serine/threonine kinase)
- CAV1 (caveolin 1)
- CAV3 (caveolin 3)
- CCND1 (cyclin D1)
- CDK1 (cyclin dependent kinase 1)
- CDX2 (caudal type homeobox 2)
- CEBPA (CCAAT enhancer binding protein alpha)
- CGA (glycoprotein hormones, alpha polypeptide)
- CLQTL1 (cholesterol-lowering factor)
- CLQTL2 (Cholesterol level QTL 2)
- CREB1 (cAMP responsive element binding protein 1)
- CREBBP (CREB binding lysine acetyltransferase)
- CRHR1 (corticotropin releasing hormone receptor 1)
- CSNK2A1 (casein kinase 2 alpha 1)
- CSNK2A2 (casein kinase 2 alpha 2)
- CTBP1 (C-terminal binding protein 1)
- CTNNB1 (catenin beta 1)
- CXCR2 (C-X-C motif chemokine receptor 2)
- DRD1 (dopamine receptor D1)
- DRD2 (dopamine receptor D2)
- EDN1 (endothelin 1)
- EGFR (epidermal growth factor receptor)
- EP300 (EP300 lysine acetyltransferase)
- FOS (Fos proto-oncogene, AP-1 transcription factor subunit)
- FUS (FUS DNA/RNA binding protein)
- GIPC1 (GIPC PDZ domain containing family member 1)
- GNAI2 (G protein subunit alpha i2)
- GNAQ (G protein subunit alpha q)
- GNAS (GNAS complex locus)
- GTF2B (general transcription factor IIB)
- HDAC2 (histone deacetylase 2)
- HDLCQ1 (high density lipoprotein cholesterol level QTL 1)
- HDLCQ2 (High density lipoprotein cholesterol level QTL on chromosome 8)
- HDLCQ4 (High density lipoprotein cholesterol level QTL 4)
- HDLCQ5 (High density lipoprotein cholesterol level QTL 5)
- HMGA2 (high mobility group AT-hook 2)
- HMGCR (3-hydroxy-3-methylglutaryl-CoA reductase)
- HNF1A (HNF1 homeobox A)
- HNF1B (HNF1 homeobox B)
- HNF4A (hepatocyte nuclear factor 4 alpha)
- HSP90AA1 (heat shock protein 90 alpha family class A member 1)
- IGF1R (insulin like growth factor 1 receptor)
- IQGAP1 (IQ motif containing GTPase activating protein 1)
- JAK1 (Janus kinase 1)
- JAK2 (Janus kinase 2)
- KPNA2 (karyopherin subunit alpha 2)
- LHB (luteinizing hormone subunit beta)
- LHCGR (luteinizing hormone/choriogonadotropin receptor)
- LIPC (lipase C, hepatic type)
- LPL (lipoprotein lipase)
- MEN1 (menin 1)
- NCOR2 (nuclear receptor corepressor 2)
- NFKB1 (nuclear factor kappa B subunit 1)
- NHERF1 (NHERF family PDZ scaffold protein 1)
- NR2F1 (nuclear receptor subfamily 2 group F member 1)
- OPRD1 (opioid receptor delta 1)
- PCSK9 (proprotein convertase subtilisin/kexin type 9)
- PIK3R1 (phosphoinositide-3-kinase regulatory subunit 1)
- PLAG1 (PLAG1 zinc finger)
- PLTP (phospholipid transfer protein)
- POU2F1 (POU class 2 homeobox 1)
- PPARA (peroxisome proliferator activated receptor alpha)
- PPP2CA (protein phosphatase 2 catalytic subunit alpha)
- PRKACA (protein kinase cAMP-activated catalytic subunit alpha)
- PTGIR (prostaglandin I2 receptor)
- PTK2 (protein tyrosine kinase 2)
- PTPN13 (protein tyrosine phosphatase non-receptor type 13)
- PTPRK (protein tyrosine phosphatase receptor type K)
- PTPRU (protein tyrosine phosphatase receptor type U)
- RELA (RELA proto-oncogene, NF-kB subunit)
- RGS18 (regulator of G protein signaling 18)
- SCARB1 (scavenger receptor class B member 1)
- SMAD1 (SMAD family member 1)
- STAT3 (signal transducer and activator of transcription 3)
- TFAP2A (transcription factor AP-2 alpha)
- THRA (thyroid hormone receptor alpha)
- TSHB (thyroid stimulating hormone subunit beta)
- TSHR (thyroid stimulating hormone receptor)
- VIPR1 (vasoactive intestinal peptide receptor 1)
- VNN1 (vanin 1)
